Coffin-Siris syndrome 4
Homo sapiens, Alliance of Genome Resources disease annotations

A Coffin-Siris syndrome that has material basis in an autosomal dominant mutation of the SMARCA4 gene on chromosome 19p13.2.

Identifier: DOID:0070046
Synonyms: autosomal dominant mental retardation 16; CSS4; INTELLECTUAL DISABILITY, AUTOSOMAL DOMINANT 16; MRD16
Parent terms: is a Coffin-Siris syndrome
Evidence codes: IAGP association of genotype and phenotype

Associated genes (1):
- SMARCA4 (SWI/SNF related BAF chromatin remodeling complex subunit ATPase 4): implicated, IAGP
